GO term: inositol-1,3,4-trisphosphate 6-kinase activity
Species: Mus musculus
Database: Gene Ontology annotations
Description: Catalysis of the reaction: 1D-myo-inositol 1,3,4-trisphosphate + ATP = 1D-myo-inositol 1,3,4,6-tetrakisphosphate + ADP + H+.
Identifier: GO:0052725
Synonyms: inositol 1,3,4-trisphosphate 6-kinase activity
Parent terms: is a inositol trisphosphate kinase activity
Aspect: molecular function
Evidence codes: IBA biological aspect of ancestor; IEA electronic annotation; ISO sequence orthology; ISS sequence or structural similarity

Genes annotated directly (1):
- Itpk1 (inositol 1,3,4-triphosphate 5/6 kinase): enables, IEA; ISS; IBA; ISO
